regulation of corticosterone secretion
Gallus gallus, Gene Ontology annotations

Any process that modulates the frequency, rate or extent of corticosterone secretion.

Identifier: GO:2000852
Parent terms: is a regulation of glucocorticoid secretion
Regulates: regulates corticosterone secretion
Aspect: biological process
Evidence codes: ISS sequence or structural similarity

Genes annotated directly (1):
- CRHR1 (corticotropin releasing hormone receptor 1): involved in, ISS
